ZFP82 (ZFP82 zinc finger protein)
Homo sapiens, ChEA3 tissue library, brain

Content: genes co-expressed with the factor in samples of this tissue

Co-expressed genes (300):
LDHAL6CP, LCLAT1, RP1-76C18.1, LINC02898, ZNF286A, CSNK1A1, EIF4E, ACSM2A, RDH16, HTN1, AKR1B15, SRSF6, WNK3, ARID2, MTPAP, TMEM33, PHIP, ADH4, POTEC, ARHGAP15, TOR1AIP2, NXNL2, TOB1, ANKRD10, AP002962.1,
ALPK1, CASP2, PARP15, KIR3DX1, POGLUT1, GADL1, TCF23, NUSAP1, PDE6A, NIBAN3, GCSAML, CFAP69, SAR1A, WTAP, PAFAH1B2, CYSLTR1, UGT2A1, STRN3, TLK1, THOC2, TPH2, ANKRD20A19P, MTF2, TRA2A, LSM12,
RP11-153M7.3, MCTP2, DPYSL2, BAG4, TEX35, FAM76A, EFCAB3, HTRA4, SLFN12L, PPP6R3, MIER1, SHISAL2A, RP11-749H20.3, AMD1P4, THUMPD1, RP11-307A17.2, CNOT9, MRPL42, ZC3H11D, RP4-635E18.9, CTD-2554C21.2, REXO1L1P, TECRL, SBNO1, RP11-490K7.4,
TRIM59, PTBP2, KLRD1, SREK1, KCNE4, ZNF518B, RP11-572P18.1, THRAP3, HCAR1, CASP14, CRACR2A, SLC30A2, ACSM2B, TBL1XR1, CCDC66, PKD1L2, CXADR, RP11-56P9.10, TCAF2, EFHC1, KCNE1, C1orf56, BNIP3L, ADNP, TMEM236,
MORF4L1, TMEM209, SRSF3, ZNF121, LDHB, TIGD1, PAN3, MAP1B, STMN1, NUP107, ZNF292, SYNE2, LECT2, CAPZA1, MDM4, XRRA1, SSR1, TRAPPC3L, SLC5A1, ETNK1, PBOV1, RP11-416K24.1, MCOLN3, KLHL28, SRGAP2B,
TMEM41B, CRX, ARF6, G6PC1, TNFRSF9, CABP4, CTCFL, GALR1, GSG1, MMS22L, EFCAB6, ZNF225, SLC22A25, AC008072.1, NFIA, LRRC49, SNRPGP10, RP11-453N18.1, ATP8B3, RAP2C, ASB4, C6orf62, PINLYP, CREB5, CCL28,
FAM117B, PSMB5, PTPN7, F2RL3, OCLN, SET, IKZF3, ORC4, WEE1, NHSL1, PPP1CB, FABP2, GNAI3, IYD, STARP1, PRRG4, NPAP1, RP11-568K15.1, HMGB1, TMEM182, KANSL1L, RP11-286N22.8, TCF4, FBXO48, CHP2,
MAPK1IP1L, APOL4, PATE4, CYP1A2, SPN, HSD17B2, MPPED2, LYL1, TOGARAM2, ALG10B, CKS2, HELB, KIF18A, ERO1A, CHD9, TMEM154, VNN3P, TNRC6B, ASB3, DDX5, PPIP5K2, C18orf54, DELEC1, NBPF14, IAH1,
TSC22D2, BAZ2B, ARL6IP1, RP11-484L7.2, OLA1P3, SRGAP2C, RASEF, RP11-169L17.3, C4BPB, DCLRE1C, FCRL3, TGFBR1, GGNBP1, RNF217, TP53BP1, AL023806.1, HTN3, ZNF562, IQCF3, MEIOC, SPATA6L, RBPJ, INSL6, POC1B, ASTN2,
RO60, UGGT2, SMG1P4, ZFHX4, POU5F2, MORC4, SSBP2, MCOLN2, SACK1F, ANKLE1, ERVW-1, EPPIN, RP11-460G11.2, CCDC122, UBE2W, CALM2, POTEH, PRR4, AEBP2, SLC34A2, BARD1, PCDHA4, SEC22B, RP5-1000K24.2, ZNF969P,
SYCP1, RP11-74M13.4, BZW1, C4orf36, EYA3, CLEC17A, H3-3B, IGFL4, RP11-41L14.1, ATP10B, CLEC4E, ZNF780A, KCNK6, TMC2, SGPL1, CACUL1, RNFT2, RP11-386I23.1, TMEM212, ZNF22, DAAM1, PPP2R5E, CHP1, RBBP4P1, PRDM14,
PCMTD1, NECTIN4, HYAL4, DYNAP, GTF2IP7, ZNF660, CNOT2, OR7D2, RP11-15E18.5, AKAP13, REV3L, REST, AL365202.1, ZFP42, UGT1A1, SPDYE8, ANP32E, RAD52, TIMM23B, PDS5B, SEC14L6, OPRM1, WHAMMP3, ZNF471, MIDEAS
